Set: MTA2
Species: Homo sapiens
Database: Harmonizome dataset Pathway Commons Protein-Protein Interactions
Description: metastasis associated 1 family, member 2. This gene encodes a protein that has been identified as a component of NuRD, a nucleosome remodeling deacetylase complex identified in the nucleus of human cells. It shows a very broad expression pattern and is strongly expressed in many tissues. It may represent one member of a small gene family that encode different but related proteins involved either directly or indirectly in transcriptional regulation. Their indirect effects on transcriptional regulation may include chromatin remodeling. It is closely related to another member of this family, a protein that has been correlated with the metastatic potential of certain carcinomas. These two proteins are so closely related that they share the same types of domains. These domains include two DNA binding domains, a dimerization domain, and a domain commonly found in proteins that methylate DNA. One of the proteins known to be a target protein for this gene product is p53. Deacetylation of p53 is correlated with a loss of growth inhibition in transformed cells supporting a connection between these gene family members and metastasis. [provided by RefSeq, May 2011] (NCBI Entrez Gene Database, 9219)
Link: http://www.ncbi.nlm.nih.gov/gene/9219
Set type: interacting protein
Association: protein-protein associations from low-throughput or high-throughput protein-protein interaction data
Measurement: association by data aggregation

Genes (1588):
ELAVL1, PHB2, PRMT5, COPB2, GCN1, MLKL, BRMS1, PPM1D, DNMT1, NCAPH, SRP19, WDR62, IKBKB, KDM5B, SMC4, PI4KA, TUBB2A, BCL11B, FLG, NARS1, PRMT1, IFIH1, HR, VPS35, UPF2,
LRRC8C, ARID1A, PSMD14, SF3B1, DDX3X, SUGT1, IKBKG, ITGB2, TUFM, MAIP1, SF3A2, SRSF5, VPS13B, RFC3, UBC, GLUD1, ADNP, TEX10, ATP6V1A, POLR3D, TOMM70, TRERF1, ARHGEF1, MRPS27, RPL36AL,
AP2A1, SNRNP70, CUL4B, CANX, ILK, RPS9, EIF5B, EHBP1L1, ERLIN2, SUPV3L1, VPS33B, PGRMC1, RBBP5, MYO1F, SRRM2, IQGAP1, TRIP12, AHCYL2, EIF3I, SMARCD1, KIFBP, UQCRC2, LARP1, OSGEP, DOCK8,
SACK1D, POGZ, SFPQ, ANAPC7, KPNA2, ZNF521, CYB5R3, NPEPPS, VPS51, FKBP8, DLST, ATP5PD, SEPTIN9, RNF2, NDUFS7, POLE, SHC1, SAP30L, DHCR24, ZNF516, GNAT3, CHERP, GEMIN6, CLPX, DDX5,
PTBP2, RBMX, ANXA11, MAPK1, UNC45A, ATP6V1H, SNX22, CPSF4, ZNF217, GLDC, FAF2, PAICS, ROCK2, WDR5, STAB1, SNRNP40, RPS4Y1, PPT1, NCOR1, TAF1D, FLNC, RPL31, CDC20, MYBBP1A, NELFB,
CAPZA1, PUM1, ATP1A3, MRPS15, GSE1, HARS1, PPFIA1, MRPS5, RREB1, TNPO3, ZWILCH, HLTF, ZNF592, SLC37A4, ANKFY1, AASDHPPT, MCM4, IKZF1, TIMM10, RAB1B, KLHDC3, HIP1R, KIF21A, MBD3L1, USP7,
PSMD6, FAM110B, NUCLEOLIN, PAXIP1, HNRNPD, CDKN2AIP, CDIPT, RFC4, CRY1, WDR6, SLC25A19, OLA1, PNN, EFTUD2, SIRT7, SEC23A, SART1, ELMO2, DNMT3B, EXOC5, CCT3, RARA, TAF5L, SEC61A1, SSBP3,
NUP153, DDX23, NELFCD, PARVA, ZNF462, KDELR2, EPPK1, HIRA, PPP2CA, NACC2, CLN6, TOGARAM1, DDX19B, CDK12, HNRNPU, TRAFD1, HAT1, SACK1H, RFC2, SLC16A1, NDUFAF4, WRNIP1, LUC7L2, LPCAT2, SRP72,
H2BC15, PCBP2, ATP5F1D, PROSER2, RUVBL2, TAF1C, HSPA9, DCTN2, LAD1, APPL1, DEPDC7, SMARCE1, HBS1L, FKBP4, FUBP1, RPN1, MLLT11, TOX4, PABPC4, LPCAT1, KMT2D, CAT, BARD1, SLC25A10, SUPT16H,
ATP5PB, MARK2, SDF2L1, SREK1, U2SURP, ATXN2L, SMCHD1, PSMC1, ANXA7, AFG3L2, TAF15, ATAD3C, ADH5, EXOC1, TAF1A, WASHC5, WDR77, TANC2, ATP1A4, SIN3B, SCAF8, POLDIP2, TAF1B, LAS1L, RNPEP,
ACADM, RBBP4, DNAJC9, ING1, PPP2R2D, BRCA2, EEF1A1P5, H2AC19, EEF1B2, MOGS, MRPS21, XPO4, SURF4, MTHFD2, NBN, GTPBP1, U2AF2, ALDH18A1, INTS12, RRP8, AURKA, MRE11, MAD2L1, MED12, SLC25A33,
RPS6KB2, VRK1, PLS3, FHOD1, H3C15, ILKAP, PIK3R4, CKAP5, HSP90AB1, RPN2, APEH, TUBB4B, RPS27L, VARS1, MGME1, EIF4A3, DCTN1, RAB10, MBD3, PFAS, DVL2, CCT7, STAT2, PDCD6IP, ACTN1,
CHD8, DNAJC7, DNAJA4, TUBA3E, H2BC7, COX6C, MED16, UCHL5, RBM45, HEATR4, PLS1, IK, RCOR1, PFKP, SLC25A4, PELO, SERPINH1, XRCC5, PRKRA, RNF17, PRPH, PFDN6, MAP2K3, CLGN, HIGD1A,
ARHGEF7, RB1CC1, WDR33, CHD1L, BABAM2, CLPB, NCOA3, BRIX1, RPL36, IPO7, RPL27, TFRC, CWC27, RPP25, TNPO2, GNA14, PRKACA, CDK9, STXBP2, COPS3, LMAN2, H2AC20, PRRC2C, ALG1, RPL23,
TNRC18, TIMMDC1, ARF4, XRCC4, WIZ, KATNAL2, SEC31B, SEH1L, COPS6, UBE2Q1, MAP7, PPP1CB, RPL4, ACACA, ZBTB2, H2AC6, WDR18, STOX2, SSUH2, TMPO, HSPA8, KIF2C, NCAPD2, RFT1, BACC1,
DNAJA1, TUBB4A, MRPS2, MAGED2, SV2A, OGDH, SPTLC1, ZBTB16, RRP12, SMARCA1, MMS19, ORC2, EMSY, TPX2, SEC13, CCT2, PSTPIP2, ERLIN1, USP10, ACTG1, SINHCAF, BPTF, SDHA, MYLK2, ARID4A,
MYH9, DIDO1, ABHD12, NACC1, SEC61B, ALAD, PGK1, RAVER1, PARP4, TSG101, FUS, GANAB, RAB11A, SLC25A5, FAM199X, AFG2A, PSMD2, MED17, RPS6KA4, GPS2, LENG9, ABCF3, POLR2A, DDX50, STT3A,
UMPS, PLRG1, SF3A1, NR2F2, H2BC9, TMEM33, COPG1, PSMC6, H2AC1, GATAD2A, NR3C1, CEPT1, KPNA1, ACTB, RRBP1, PRPF40A, CCDC124, MAPK3, SF3B3, PUF60, HSPBP1, VIM, HAX1, FOXK1, GFPT2,
H2BC26, YWHAH, BUB1, TMEM205, CTNNB1, MAT2A, EHMT2, HK1, ACTR2, MACF1, PREPL, RBM47, GALK1, HACD3, RPL23A, CCT8, NUP93, NOLC1, SMARCA2, ZNF609, IKZF2, CAND1, PPP1CA, UQCRC1, RPL29,
G3BP2, NRIP1, SMARCAD1, LRRC1, HNRNPA1, NCAPG, CHEK1, PCBP1, PARVB, CDK3, SLC25A18, ACTG2, HSP90B1, USO1, RPS6KA3, CPSF1, DRG1, KRI1, RPS3A, STAG2, SLC25A13, MAD1L1, PRPF3, CARS1, KPNA6,
ATAD3A, CPT1A, GTF3C5, ARL8A, RB1, KANSL1, SCYL1, ANAPC2, SUDS3, ATP5PF, PRDX4, EIF4G3, BBX, POLR1C, ATL3, CDC23, TAOK1, DDX17, UFL1, PRKAB2, ERCC1, SMTN, HIC2, GSN, TMED10,
DDX39A, HNRNPH2, RNF130, ULK1, ATP5MF, TRMT1L, DYNC1H1, IDH1, BZW1, RARS1, TRRAP, M6PR, TPR, CTBP1, UBD, NIBAN1, TTK, EIF3G, ATP2A3, RPS18, TNFAIP2, RPL12, UBE2N, RALY, IRAK1,
RPL18, DHCR7, HEATR3, ACTN2, GID8, ATP5F1B, RPS26, EEFSEC, RFC5, CSNK1E, CREB1, DDB1, TOP2A, HSP90AB2P, CAPG, TUBA1A, TLN2, RBM17, ARPC2, RCN2, SERPINB8, TIMM13, SCFD2, RPL19, CHI3L1,
NBPF8, ALDH2, FOXO3, NFKB2, RPS4X, RFX5, ATG2A, SNX12, AGO2, USP9X, PRKAA2, DNM1, CXXC1, AIMP1, FTSJ3, CSNK1D, SNX2, NUP155, HSD17B12, HDIP1, ATP1B3, BRD8, EIF2B4, EIF3L, EEF1D,
NEK9, SPTAN1, NOMO3, RBBP7, PELP1, HSP90AA2P, PSMD3, BAZ1A, HNRNPA3, CCT5, PRR4, IMPDH2, UBE2S, SRP54, AHNAK, CYFIP2, WAPL, HSPA4, HSPA4L, GTF3C3, PKP3, ERP44, RBM39, TRMT61A, GOLGA4,
EHD1, RPS13, NUDC, RHBDD2, RASAL2, TMOD3, DNM3, MBD3L2, RFX1, ERGIC3, PWP1, AHCYL1, NPM1, API5, NSUN5, TUBGCP3, PABPC3, APBB1IP, TUBB8, PAK4, IKBIP, USP15, HELLS, H3-4, RAD23A,
BANF1, SCO2, HDLBP, CDK2, MAP2K4, TCOF1, SNRPF, RPL3L, KMT2B, UBA5, GNL2, TARS1, RPS27, MRPL44, RAE1, MYO3B, VAMP3, ATP5PO, GNAI3, IDH2, GET4, CHCHD6, LAMP1, AUP1, ABCD1,
MICOS13, RBM7, ZGPAT, NAT10, SRSF11, MTA1, CHD3, RPS11, SAV1, ACTR1A, CYB5B, RPLP0, HDAC1, OPLAH, PCNT, PLIN3, RCOR2, SMC3, ARID4B, CNOT3, FIP1L1, LYPLAL1, HCFC1, HMG20B, COPS5,
TRIM24, ZFPM2, PHB1, BRMS1L, GFAP, LIMS1, FLNB, CDK1, DNAJB11, ATAD1, MYL6, YEATS4, STK3, GTF3C6, MED23, PWWP2A, VCP, DNM1L, NRG1, SNRPA1, PABPC5, RIOK1, LETM1, EWSR1, KIF5C,
SETX, HSP90AA4P, RPL18A, KIF5A, PRKAB1, MIER2, PPA2, XPO5, MTOR, DTYMK, TUBAL3, CSDE1, PRCC, NSF, PABPC1, FASN, MELK, TP53, PICALM, EPB41L5, EDC4, PSMC4, ORC3, EZH2, RPL21,
NR2C1, NDUFS1, TUBG1, BCL11A, RPS3, OGDHL, SSR3, SEC16A, EXOC3, MAGED1, H2BC13, EEF1A1, DDX39B, GTF2I, KARS1, ANAPC5, ASH2L, GRK3, HNRNPK, SND1, NIBAN2, LARP7, SEC24C, SFXN3, ATP6V1B2,
ESD, GART, PRKAA1, DHX9, SEPTIN7, MED14, GCDH, MED30, TRUB1, SRP68, KIF4A, RAD21, SEC22B, DAD1, PDLIM7, CLASP2, KDM1A, VPS33A, TIMM50, FARP2, BUB3, YWHAE, POLR2H, CDC73, SATB1,
BRD2, BLM, USP48, TUBGCP4, DOCK1, SNRNP200, NRDC, ZEB2, HSPA6, TAF12, TM9SF2, ZNF687, SPEN, HMG20A, CYRIA, ZNF827, CLASP1, CSNK2A1, RING1, NCSTN, STAT3, SACM1L, UBA7, ATXN10, CCNT1,
TCP1, S100A11, ADK, KDM5A, PABPC1L, HNRNPAB, PPP1CC, PHF12, GARS1, RPS16, CDC37, PPP6R3, DPY30, RBM43, TUBGCP2, UBTF, DHRS7B, CPT2, H2AC14, AHCY, PDHB, LMAN1, EEF2, CUL2, CTPS1,
COXFA4, RPL7A, PPP2R1A, KPNB1, TNS2, RPS25, RPL24, CGN, KIF5B, UBA1, CCDC106, ATP2B1, DIAPH1, VAPA, HSP90AA1, ATP1A1, ACTR3, SF3B2, YWHAZ, RACGAP1, MLF2, CD2AP, DHX8, HADHA, EPHX1,
EIF3F, RRM1, RBM14, CPSF3, ARFIP1, TNPO1, RPS6KA2, GMPS, PABPN1, SCYL2, DDX47, CDC42EP1, SLC1A5, EXOSC6, SKP1, DOCK5, EMD, STAG1, CUL1, MAP2K2, H3C2, KIF27, UBL4A, CCDC47, MIER3,
PES1, CDYL, NR2C2, PRPF8, EIF3H, ECT2, COLGALT1, KHDRBS1, PRP4K, HNRNPR, DNTTIP1, HTATSF1, TPP1, TXN, AURKB, HP1BP3, IARS1, NDUFS3, GTF3C4, SH3BP1, RAD18, BAG2, PER1, ACTN3, DDX21,
RPLP2, DDOST, BSG, PPP4R1, SACK1B, PBRM1, SNRPD3, SSR4, PPP6C, TBL1XR1, CYFIP1, RPL6, DHRS7, CSTF3, UBE2C, EXOC7, ESYT1, SNX24, SPRR1B, CSNK2B, AGPAT5, CNOT12, DSP, FAM162A, MRPL45,
STIP1, MORF4L2, INTS3, SUN2, NOMO1, NDUFA5, ULK2, RBM25, TRAP1, PRKACB, RPS19, GSDME, IPO8, H2BC11, MCM2, SLC25A1, AFG2B, ZNF638, RAD50, RANBP9, PFDN5, GULP1, CCNB1, VDAC2, SF3B4,
PCNA, PPP2R5E, MED13, CNN1, FEN1, EIF3E, PRPF6, RPL7, ING2, DDX46, MSH2, TOP2B, HUWE1, PSMC2, GNB3, COX17, TSC22D3, H2BC5, KCTD12, EIF2D, SCCPDH, DPM1, ARCN1, EHMT1, SLC2A1,
GNA12, CAP1, CDC16, NCKAP1L, ALDH1L2, HYOU1, THRAP3, ACAD11, KPNA4, LRPPRC, H2BC1, CNOT11, GNAI2, SUMO2, RPS7, PSMD11, BID, CSE1L, ESR2, PTK2B, SDF4, KIF11, UBN1, SLC25A22, TIMM23,
SATB2, UPF1, PHGDH, GTF3C1, SLC25A3, CCT6A, NOP56, DPYSL2, RBMXL2, CDC5L, ATG13, ACLY, GOLGB1, CAD, DHX15, PPP4R3A, TUBA1C, TAGLN2, H2AC12, NUP107, FOXK2, PPP2R5C, NIPSNAP1, ERAL1, LRRC59,
GNAS, SQOR, RNH1, H2BC12, EEF1G, ATP2A1, COPA, PPP2R1B, THOC2, HTR4, CPNE3, ALYREF, SLC39A7, SIN3A, ELOB, H2AC13, PGRMC2, HNRNPF, RBM4, INTS8, PA2G4, ATR, YWHAB, RAB21, NCBP1,
PPP2CB, ZNG1F, BAG6, DIAPH3, NFIC, CALM1, RPL26, DNAJC11, SEC23B, PRDX3, YBX1, HM13, SYNGAP1, HNRNPA0, HMGXB4, SNW1, NUDT21, HAUS7, CLCF1, MAP2K7, PFKL, ATP1A2, GPHN, GSPT1, MATR3,
PLK1, EIF2S1, CHM, ILF3, ATP2A2, YLPM1, AP3B1, HNRNPDL, BEND3, HDAC5, EXOC2, SYNCRIP, WDR26, SLC25A6, AKAP8, TUBB1, H2BC17, GATAD2B, NF1, ATRX, RPL32, CCDC85C, CFL1, TUBA4A, MIDEAS,
DMAP1, SNRPA, SENP3, RANBP2, ILF2, IPO9, SART3, FAM186B, SHROOM3, RCOR3, RBM10, FAM120A, DARS1, H2AC4, RPS6KA1, PSMD1, RANGAP1, HSPA12A, RPLP1, POLR3E, XPOT, PSMC3, ESR1, HNRNPH1, PYCR3,
PTRH2, CSK, PCYOX1, HNRNPA2B1, MBD2, OTULINL, USP24, DOCK2, MED1, SMARCA5, CTNNA1, ZMYM3, ESYT2, SLC25A12, VAT1, BCAP31, CARD10, GLRX3, ARHGEF2, ITPK1, BRD7, SMN2, STOML2, ZSWIM8, MCM6,
SUMO1, AP1B1, RTCB, RPL5, RPS14, RPL3, GOLGA3, PARK7, CDK2AP2, CD8A, ATP2B3, FANCD2, PUM2, NIPSNAP2, NAP1L1, DLGAP4, RAB6A, TBP, PSMD13, ENAH, SIPA1L2, NDUFA13, CNOT1, H2BC21, SLC7A5,
HNRNPM, GTF3C2, PRPF31, KPNA3, SMARCC2, BICD1, APPL2, DNAJC13, SHOC2, VDAC1, ZBTB7C, PFKM, DDX19A, SUMO3, FAR1, TUBB2B, LDLRAP1, H2AC25, ASPH, HSP90AB4P, ARFGEF2, SLC3A2, RPL22, CYRIB, ELOC,
RUVBL1, GFPT1, EIF4A1, THAP1, MCC, IMMT, EPB41L3, ANLN, RACK1, PPP5C, HDAC2, THOC6, TLN1, AQR, AARS1, MTA3, TARDBP, SQSTM1, SAP130, LRWD1, GATAD1, SLC25A21, EIF3B, ARAP1, CPSF7,
DNAJA2, MIER1, DDX1, NDUFA8, AP1G1, IPO5, DDX6, EIF4G2, BUB1B, CHP1, CNOT10, CCAR1, OXSR1, GAPDH, HCFC2, TUBB3, GNA13, PRPF19, DYNC1I2, KNL1, SRSF3, SFI1, PPP2R2A, ACTN4, LMO7,
CAMK2D, SNRPB2, EXOC4, ACTL6A, ERCC6L, H4C6, SCRIB, XPO1, YBX3, ASB2, H2AC7, RPL8, GNL3, TMED2, UBE2M, U2AF1, TMX1, PRKCD, BCLAF1, DNAJB1, CLPP, H2AC21, ATP5F1C, RPS24, SOX2,
ATP5F1A, ZMPSTE24, CLP1, C3, HADHB, ATP5MG, EIF3A, OSBPL8, MVP, RPSA, H2BC14, FERMT1, INTS1, RPL13AP3, SEC63, PURA, MRPS22, EHD4, XPO7, SLC25A24, POLR2C, MORF4L1, NDC80, BRCC3, CHD4,
SF3A3, MDN1, MPP2, EXOSC10, PLEC, RMDN3, MYO1C, KMT5A, TUBA1B, CTTN, OBSL1, SYNGR1, LYAR, ZNF512B, MRPS31, RBM15, SFXN1, YY1, EPS8L2, NR2F6, RPF2, MARS1, PHF21A, RPL13, RPS28,
SRSF2, SRPRB, CPSF6, NCOR2, NAA38, KTN1, SPTBN1, SLC7A6, XRN2, STAT1, FLNA, XRCC6, NUP205, CTPS2, KRTCAP2, SNRPD1, COX5A, PRKDC, VBP1, EIF2S2, ATP2B4, LARS1, ZC3HC1, CUL4A, MAP4,
PTBP1, MED27, ACIN1, ACOT8, AKAP9, SRSF1, USP39, NIPBL, SNRPE, COPE, RPL17, THOC1, PRKAG2, LAGE3, POLD1, GTPBP4, MYO15B, CWC15, SMARCC1, IRS4, CDK2AP1, TUBB, NDUFAF3, NONO, SLC25A11,
HNRNPC, LRRC47, RIF1, CLTA, SAP30, DYNC1LI2, TUBB6, BZW2, CDC27, MLH1, ATG7, SERBP1, FAF1, ZBTB1, NR4A1, STUB1, FANCI, MRPS9, RPL15, ZMYM2, ELP1, DDX42, RAB7A, ATM, BRCA1,
PSMC5, TECR, ATP2B2, H1-2, SYMPK, H2BC18, COPG2, CORO7, TIAL1, CUL3, AP2B1, ADRM1, ELF2, TXNDC5, RPL35, POLR2E, CARD9, FYTTD1, H2BC3, UBE3C, C1QBP, MTREX, SPAG9, GNAL, HSPB1,
USP9Y, TWIST1, PAK1, NUF2, AGK, ATP5MK, EIF4G1, CLINT1, PNKD, FDFT1, TOMM22, GIGYF1, ATP4A, ZMYND8, FAM110C, SMC1A, COPB1, ARF5, RAB14, PDIA6, TAF9, PTBP3, AIFM1, PKN2, PTCD3,
PCF11, PLAA, PSMD12, INTS13, SYNJ2BP, CHD7, SRSF7, MSH6, METTL13, TMEM109, KTI12, BABAM1, TRIM21, TRIP13, DNM2, ANAPC1, BAX, ARGLU1, ETV6, BCL7C, QARS, BCAS2, FKBP3, KHSRP, PDHA1,
CPSF2, CAPN2, RERE, COX4I1, SNUPN, PFDN2, SNAPC4, CHD2, HSPH1, BTAF1, SRPRA, RNF32-DT, SRSF4, DPF2, LMNA, ETF1, DYNC1LI1, GTF2E2, HSPA5, PIMREG, SSR1, KLC1, VPS36, TTC1, SRRM1,
MED12L, STK24, PRKAG1, ZNF326, MAGEE2, TARS2, TRIM28, GEMIN4, EEF1A2, NUP37, HMMR, GNAO1, TP53BP1, SCN1A, ARID5B, VASP, MED24, CKAP4, GRK2, SCAMP3, DDX41, RAB5C, PLOD1, ST13, CLTC,
LZTR1, RABEP2, EIF4A2, CCT4, SMC2, ECPAS, HEATR1, LRRC40, RPS6, ABCF1, EPRS1, INTS6, LONP1, BRD4, CTNND1, TWF1, MED4, FMR1, YTHDC2, CTBP2, LANCL1, ARHGAP4, PSMD7, SMARCB1, EBNA1BP2,
SRSF6, AKAP8L, HSPD1, XPO6, EIF2S3, MYO1E, RANBP1, RXRB, PARP1, LCP1, ADAM22, CHCHD3, EIF3D
